Organism: Homo sapiens
Source: Harmonizome dataset HPO Gene-Disease Associations
Set type: phenotype
Association: gene-phenotype associations by mapping disease genes to disease phenotypes
Measurement: association by data aggregation

Genes (13):
- ROR2 (ROR family WNT receptor 2)
- PDE6D (phosphodiesterase 6D)
- DYNC2H1 (dynein cytoplasmic 2 heavy chain 1)
- KIF7 (kinesin family member 7)
- CPLANE1 (ciliogenesis and planar polarity effector complex subunit 1)
- TMEM216 (transmembrane protein 216)
- WNT5A (Wnt family member 5A)
- TCTN3 (tectonic family member 3)
- DHCR7 (7-dehydrocholesterol reductase)
- OFD1 (OFD1 centriole and centriolar satellite protein)
- GRIP1 (glutamate receptor interacting protein 1)
- FRAS1 (Fraser extracellular matrix complex subunit 1)
- FREM2 (FRAS1 related extracellular matrix 2)

Gene list: bifid tongue
Tongue with a median apical indentation or fork. (Human Phenotype Ontology, HP_0010297)
Link: http://compbio.charite.de/hpoweb/showterm?id=HP:0010297
